Bicuspid Aortic Valve
Homo sapiens, Harmonizome dataset DisGeNET Gene-Disease Associations

The presence of an aortic valve with two instead of the normal three cusps (flaps). (Human Phenotype Ontology, HP_0001647)

Link: https://www.disgenet.org/browser/0/1/0/C0149630
Set type: disease
Association: gene-disease associations curated from genetic association studies
Measurement: genetic association by data aggregation from genome-wide association and other genetic association studies

Genes (142):
- KANSL1 (KAT8 regulatory NSL complex subunit 1)
- SLC22A3 (solute carrier family 22 member 3)
- FOSB (FosB proto-oncogene, AP-1 transcription factor subunit)
- PITX1 (paired like homeodomain 1)
- MT-ATP6 (mitochondrially encoded ATP synthase 6)
- MAPK14 (mitogen-activated protein kinase 14)
- LRP5 (LDL receptor related protein 5)
- SKIC3 (SKI3 subunit of superkiller complex)
- GATA4 (GATA binding protein 4)
- TGFB3 (transforming growth factor beta 3)
- GRAP2 (GRB2 related adaptor protein 2)
- RPL26 (ribosomal protein L26)
- JUNB (JunB proto-oncogene, AP-1 transcription factor subunit)
- AKT1 (AKT serine/threonine kinase 1)
- LPA (lipoprotein(a))
- AXIN1 (axin 1)
- HMCN2 (hemicentin 2)
- NXN (nucleoredoxin)
- LOX (lysyl oxidase)
- CTNNB1 (catenin beta 1)
- TIMP3 (TIMP metallopeptidase inhibitor 3)
- SNIP1 (Smad nuclear interacting protein 1)
- CLIP2 (CAP-Gly domain containing linker protein 2)
- TGFBR1 (transforming growth factor beta receptor 1)
- MATR3 (matrin 3)
- MFAP5 (microfibril associated protein 5)
- SLC25A24 (solute carrier family 25 member 24)
- CRAT (carnitine O-acetyltransferase)
- FOXE3 (forkhead box E3)
- CCNQ (cyclin Q)
- JUND (JunD proto-oncogene, AP-1 transcription factor subunit)
- APLN (apelin)
- SLC7A1 (solute carrier family 7 member 1)
- SKIC2 (SKI2 subunit of superkiller complex)
- MYLK (myosin light chain kinase)
- FLNA (filamin A)
- ZEB2 (zinc finger E-box binding homeobox 2)
- AIMP2 (aminoacyl tRNA synthetase complex interacting multifunctional protein 2)
- ATP6V0A2 (ATPase H+ transporting V0 subunit a2)
- MCTP2 (multiple C2 and transmembrane domain containing 2)
- TLR4 (toll like receptor 4)
- POLDIP2 (DNA polymerase delta interacting protein 2)
- CBL (Cbl proto-oncogene)
- GJA8 (gap junction protein alpha 8)
- EGR2 (early growth response 2)
- MMP2 (matrix metallopeptidase 2)
- CHST3 (carbohydrate sulfotransferase 3)
- PDIA2 (protein disulfide isomerase family A member 2)
- CRK (CRK proto-oncogene, adaptor protein)
- IFT122 (intraflagellar transport 122)
- BAZ1B (bromodomain adjacent to zinc finger domain 1B)
- MAPK1 (mitogen-activated protein kinase 1)
- ACAN (aggrecan)
- FGF8 (fibroblast growth factor 8)
- TEX26 (testis expressed 26)
- ARSD (arylsulfatase D)
- JUN (Jun proto-oncogene, AP-1 transcription factor subunit)
- SSH3 (slingshot protein phosphatase 3)
- GTF2I (general transcription factor IIi)
- MT-ATP8 (mitochondrially encoded ATP synthase 8)
- TGFB1 (transforming growth factor beta 1)
- BCOR (BCL6 corepressor)
- ACTA2 (actin alpha 2, smooth muscle)
- TAB2 (TGF-beta activated kinase 1 (MAP3K7) binding protein 2)
- SRY (sex determining region Y)
- ABCC9 (ATP binding cassette subfamily C member 9)
- TIMP1 (TIMP metallopeptidase inhibitor 1)
- ARHGAP31 (Rho GTPase activating protein 31)
- QRSL1 (glutaminyl-tRNA amidotransferase subunit QRSL1)
- PACS1 (phosphofurin acidic cluster sorting protein 1)
- NKX2-5 (NK2 homeobox 5)
- FBN1 (fibrillin 1)
- CRP (C-reactive protein)
- TBL2 (transducin beta like 2)
- NOS3 (nitric oxide synthase 3)
- MMP14 (matrix metallopeptidase 14)
- EGFR (epidermal growth factor receptor)
- B3GAT3 (beta-1,3-glucuronyltransferase 3)
- TNC (tenascin C)
- FLNC (filamin C)
- PRKG1 (protein kinase cGMP-dependent 1)
- NAA10 (N-alpha-acetyltransferase 10, NatA catalytic subunit)
- RFC2 (replication factor C subunit 2)
- ADAMTS5 (ADAM metallopeptidase with thrombospondin type 1 motif 5)
- MMP9 (matrix metallopeptidase 9)
- ELN (elastin)
- MMP1 (matrix metallopeptidase 1)
- TRPV6 (transient receptor potential cation channel subfamily V member 6)
- CRELD1 (CRELD disulfide isomerase 1)
- RNF19A (ring finger protein 19A, RBR E3 ubiquitin protein ligase)
- CCN2 (cellular communication network factor 2)
- ITK (IL2 inducible T cell kinase)
- TBX20 (T-box transcription factor 20)
- TGFB2 (transforming growth factor beta 2)
- MAP3K7 (mitogen-activated protein kinase kinase kinase 7)
- SOD2 (superoxide dismutase 2)
- MEFV (MEFV innate immunity regulator, pyrin)
- NHERF2 (NHERF family PDZ scaffold protein 2)
- DSG1 (desmoglein 1)
- GJA5 (gap junction protein alpha 5)
- VEGFA (vascular endothelial growth factor A)
- SPP1 (secreted phosphoprotein 1)
- FOS (Fos proto-oncogene, AP-1 transcription factor subunit)
- TGFBR2 (transforming growth factor beta receptor 2)
- SMAD7 (SMAD family member 7)
- MAT2A (methionine adenosyltransferase 2A)
- LIMK1 (LIM domain kinase 1)
- DSP (desmoplakin)
- ACTB (actin beta)
- FBN2 (fibrillin 2)
- GATA5 (GATA binding protein 5)
- NF1 (neurofibromin 1)
- APOE (apolipoprotein E)
- SMAD6 (SMAD family member 6)
- GIT1 (GIT ArfGAP 1)
- MLXIPL (MLX interacting protein like)
- B3GALT6 (beta-1,3-galactosyltransferase 6)
- PLOD1 (procollagen-lysine,2-oxoglutarate 5-dioxygenase 1)
- MAPK3 (mitogen-activated protein kinase 3)
- LTBP3 (latent transforming growth factor beta binding protein 3)
- GTF2IRD1 (GTF2I repeat domain containing 1)
- RAC1 (Rac family small GTPase 1)
- AHSA1 (activator of HSP90 ATPase activity 1)
- MYH11 (myosin heavy chain 11)
- GAPDH (glyceraldehyde-3-phosphate dehydrogenase)
- NR2F2 (nuclear receptor subfamily 2 group F member 2)
- ROBO4 (roundabout guidance receptor 4)
- ENPP1 (ectonucleotide pyrophosphatase/phosphodiesterase 1)
- NOTCH1 (notch receptor 1)
- SOD3 (superoxide dismutase 3)
- ODC1 (ornithine decarboxylase 1)
- SIRT1 (sirtuin 1)
- FOXF1 (forkhead box F1)
- ENG (endoglin)
- ACE2 (angiotensin converting enzyme 2)
- GATA6 (GATA binding protein 6)
- LTBP4 (latent transforming growth factor beta binding protein 4)
- SMAD3 (SMAD family member 3)
- UBC (ubiquitin C)
- SOD1 (superoxide dismutase 1)
- AGT (angiotensinogen)
- FN1 (fibronectin 1)
